NADH dehydrogenase activity (GO:0003954)
Caenorhabditis elegans, WormEnrichr library GO Molecular Function AutoRIF

Set type: genes linked to the term through PubMed papers that mention both

Genes (12):
fum-1, daf-2, nuo-1, isp-1, sdha-2, F48E8.3, icl-1, sir-2.1, prdh-1, daf-16, mdh-1, K07C5.2
